Therapeutic Target Database, clinical trial target

Drugs by highest clinical status
Phase 3: Garetosmab

Function: Inhibins and activins inhibit and activate, respectively, the secretion of follitropin by the pituitary gland. Inhibins/activins are involved in regulating a number of diverse functions such as hypothalamic and pituitary hormone secretion, gonadal hormone secretion, germ cell development and maturation, erythroid differentiation, insulin secretion, nerve cell survival, embryonic axial development or bone growth, depending on their subunit composition. Inhibins appear to oppose the functions of activins.
Synonyms: Activin beta-A chain; Erythroid differentiation protein; EDF
Gene: INHBA
Target: Inhibin beta A chain (INHBA)
